Organism: Arabidopsis thaliana
Source: Gene Ontology annotations
Aspect: biological process
Evidence codes: IEA electronic annotation; IMP mutant phenotype

Genes annotated directly (2):
- ABCB20 (P-glycoprotein 20): acts upstream of or within, IMP PMID:35528937 | involved in, IEA
- ABCB6 (P-glycoprotein 6): acts upstream of or within, IMP PMID:35528937 | involved in, IEA

Further genes annotated to more specific terms (1):
PTL

GO term: establishment of plant organ orientation
The process that determines the orientation of a plant organ or tissue with reference to an axis.
Identifier: GO:0090707
Parent terms: is a establishment of anatomical structure orientation; part of plant organ morphogenesis
Child terms with annotated genes: establishment of floral organ orientation (1)
